SPINT3 (Homo sapiens): relations recorded in curated interaction databases

SPINT3 interacts with ACTB (HPRD) [PMID 10748209, 11532003]; CCT2 (HPRD) [PMID 11532003]; CCT3 (HPRD) [PMID 11532003]; CCT4 (HPRD) [PMID 11532003]; CCT5 (HPRD) [PMID 11532003]; CCT6A (HPRD) [PMID 11532003]; CCT7 (HPRD) [PMID 11532003]; TAF10 (BioGRID) [PMID 12601814]; TCP1 (HPRD) [PMID 11532003]; TUBA1B (HPRD) [PMID 11532003]; TUBB (HPRD) [PMID 11532003].